Organism: Arabidopsis thaliana
Source: Gene Ontology annotations
Aspect: biological process
Evidence codes: IBA biological aspect of ancestor; IMP mutant phenotype

Genes annotated directly (2):
- SWI1 (SWITCH1): acts upstream of or within, IMP PMID:11459834 | involved in, IBA
- AT5G23610 (DYAD protein): involved in, IBA

GO term: female meiosis sister chromatid cohesion
The joining of the sister chromatids of a replicated chromosome along the entire length of the chromosome that occurs during meiosis in a female.
Identifier: GO:0007066
Parent terms: is a meiotic sister chromatid cohesion
